Relations of Homo sapiens SCARNA4 in curated interaction databases, through Pathway Commons

SCARNA4 interacts with RIGI (BioGRID) [PMID 32513696].